HP_ELEVATED_PULMONARY_ARTERY_PRESSURE
Homo sapiens, MSigDB 2026.2.Hs, Human Phenotype Ontology

Elevated pulmonary artery pressure. An abnormally elevated blood pressure in the circulation of the pulmonary artery. [https://orcid.org/0000-0002-0736-9199]

Exact source: HP:0004890

Members (184):
ABCC6, ABCD4, ACTA2, ACTC1, ACVRL1, ADAMTSL2, AFF4, AGK, AGR2, ALDH1A2, ALMS1, AMOTL1, ARHGAP31, ARSB, ATP5F1A, BANF1, BMPR2, BTNL2, CA2, CACNA1C, CACNA1D, CAPNS1, CAV1, CCN2, CCR6,
CHST3, CITED2, CLCN7, CLXN, COG1, COL13A1, COL1A1, COL1A2, COLQ, COX5A, COX6B1, COX7B, COX8A, CTCF, DAND5, DEF6, DLK1, DLL4, DOCK6, DST, EFEMP2, EIF2AK4, EMILIN1, ENG, ENPP1,
EOGT, ERI1, FBN1, FBXL4, FBXO22, FGFR1, FGFR3, FIG4, FLNA, FOXF1, FOXP1, FRYL, G6PC3, GATA4, GATA6, GBA1, GDF2, HBB, HLA-B, HLA-DRB1, HSPG2, HYAL2, IDUA, IFT56, IL12B,
IL6, IL6ST, IPO8, IRF5, JAK2, KCNK3, KDM6A, KIAA0319L, KMT2D, KRAS, KRT18, LACC1, LAMA2, LAMB2, LARS2, LIFR, LIPT1, LMNA, LTBP3, MED12, MED25, MEG3, MGP, MIF, MLX,
MMACHC, MPL, MT-CO1, MT-CO2, MT-CO3, MT-ND1, MT-ND4, MT-ND5, MT-ND6, MT-TF, MT-TH, MT-TL1, MT-TQ, MT-TS1, MT-TS2, MT-TW, MUC5B, MYBPC3, MYH11, MYH6, MYH7, MYMK, NAA10, NDUFA8, NDUFB10,
NEK8, NF1, NFIX, NFU1, NKX2-1, NKX2-5, NOD2, NOTCH1, NPHP3, ODAD1, OSTM1, PAM16, PDSS1, PEX1, PGM1, PIGN, PORCN, PPCS, PRDX1, PRIM1, PSMB9, RBPJ, RPL3L, RTL1, SARS2,
SCARB2, SEL1L, SFTPA2, SFTPB, SFTPC, SLC25A24, SLC29A3, SLC37A4, SMAD4, SMAD9, SMARCAL1, SNX10, SOX17, SOX9, STAT1, TBX20, TBX4, TBX5, TCIRG1, TERC, TERT, THPO, THSD1, TLL1, TNFSF11,
TRRAP, UBE2A, VAC14, VCL, VHL, VPS33A, ZFPM2, ZMPSTE24, ZNF699
